Organism: Homo sapiens
Source: Alliance of Genome Resources disease annotations
Evidence codes: IAGP association of genotype and phenotype

Associated genes (1):
- COL2A1 (collagen type II alpha 1 chain): implicated, IAGP

Disease: Torrance type platyspondylic dysplasia
An osteochondrodysplasia characterized by decreased ossification of the skull base, disc-like platyspondyly, short thin ribs, hypoplastic pelvis with wide sacrosciatic notches and flat acetabular roof, and short tubular long bones with metaphyseal cupping that has material basis in heterozygous mutation in the COL2A1 gene on chromosome 12q13.11.
Identifier: DOID:0111508
Synonyms: lethal short-limbed platyspondylic dwarfism, Torrance type; lethal skeletal dysplasia; Platyspondylic Chondrodysplasia, Torrance-Luton Type; platyspondylic dysplasia, Torrance-Luton type; Platyspondylic Lethal Skeletal Dysplasia, Torrance Type; Platyspondylic Skeletal Dysplasia, Torrance Type
Parent terms: is a thanatophoric dysplasia
